GO term: fatty acid elongation, polyunsaturated fatty acid
Species: Mus musculus
Database: Gene Ontology annotations
Description: Elongation of a fatty acid chain into which two or more C-C double bonds have been introduced.
Identifier: GO:0034626
Parent terms: is a fatty acid elongation, unsaturated fatty acid
Aspect: biological process
Evidence codes: IBA biological aspect of ancestor; IDA direct assay; IEA electronic annotation; IMP mutant phenotype; ISO sequence orthology; ISS sequence or structural similarity

Genes annotated directly (7):
- Elovl3 (ELOVL fatty acid elongase 3): involved in, IBA; IEA; ISO
- Elovl5 (ELOVL fatty acid elongase 5): involved in, ISS; IBA; ISO; IEA
- Elovl4 (ELOVL fatty acid elongase 4): involved in, IMP PMID:23479632; IBA; IEA
- Elovl6 (ELOVL fatty acid elongase 6): involved in, IBA
- Elovl7 (ELOVL fatty acid elongase 7): involved in, IBA; IEA; ISO
- Elovl1 (ELOVL fatty acid elongase 1): involved in, IBA
- Elovl2 (ELOVL fatty acid elongase 2): involved in, IDA PMID:12371743; IMP PMID:21106902; IBA; IEA; 1 more
